Gene set: abnormality of the abdomen
Species: Homo sapiens
Database: Harmonizome dataset HPO Gene-Disease Associations
Description: Abnormality of the abdomen ('belly'), that is, the part of the body between the pelvis and the thorax. (Human Phenotype Ontology, HP_0001438)
Link: http://compbio.charite.de/hpoweb/showterm?id=HP:0001438
Set type: phenotype
Association: gene-phenotype associations by mapping disease genes to disease phenotypes
Measurement: association by data aggregation

Genes (1397):
CFAP53, CTLA4, LRPPRC, EFNB1, STK11, NDUFAF4, STX11, GCK, NHP2, COLQ, TBXAS1, SNIP1, LAMA2, ZEB2, DDHD2, C1S, DNAI1, SNRPN, BBS1, FANCG, DGUOK, LCK, ATXN2, PMM2, SURF1,
GUCY2D, BUB1, CDKN2C, XPNPEP3, DYNC2H1, NDUFAF1, PITX2, SLC25A19, GLA, SLC19A2, RFXANK, TMEM67, BPGM, ETFDH, AVP, CTC1, KRT8, ASS1, GDF3, FECH, VAMP1, PEX1, NDUFS1, STIM1, MANBA,
SALL4, P3H1, SLC12A1, POT1, NECAP1, PQBP1, FANCB, CTNNB1, MEIS2, TREM2, SRCAP, PDX1, TF, PIGM, CASK, CHCHD10, TRHR, WNT5A, RECQL4, ABCG8, POLR3A, FKBP14, TBX1, BCKDHA, IFT43,
TCTN3, B9D2, TIMM8A, PDE6D, NPC2, APOB, TPI1, SLC25A13, ETFA, TNFRSF13C, FANCE, CHST14, ASPA, LIPE, PLOD2, GATA3, PEX3, ALG6, ASAH1, PIK3R1, ITGA8, WRAP53, FANCI, HJV, SLC16A2,
HBB, NFIX, PIGA, TCF4, DNASE1L3, TNFRSF1A, RFC2, MMADHC, AAGAB, ACTA2, CDC6, GCH1, DHCR7, PKHD1, GLRA1, SUCLG1, TNFSF11, FGA, BAAT, IL10RA, AIMP1, MET, NRXN1, GCDH, WNT3,
BCR, LHX4, BBS2, ANK1, CYBA, ERCC3, SLC52A2, CCR6, ABCG5, TERT, NDUFB3, TTC8, VANGL1, RAB40AL, HES7, TGFB2, HMBS, IL12B, ECM1, AMER1, ARNT2, CSPP1, PTS, HIC1, AICDA,
ITGA6, SPG11, COL7A1, MT-TK, SRD5A3, CDKN2B, FBN1, GPHN, F2, COLEC11, CDKN1A, MTO1, ACSF3, MLX, RPS19, CPOX, FUS, COL6A1, UBE3A, KCNJ1, SLC46A1, EOGT, SLC40A1, RRM2B, MEGF8,
AMACR, PIGV, SLC39A4, RFX5, PCSK1, FSHR, NDUFAF3, HBA1, CANT1, EZH2, SEC23B, NSD1, PEX7, RPSA, CD247, PDSS2, GSC, CYC1, ALG3, FLVCR1, IYD, FGD1, CACNA1A, COX10, DOK7,
NEUROG3, MPI, LIMK1, KRT17, DOLK, SLC17A5, PRDM16, LMBRD1, ITCH, TSEN54, ZEB1, GPD1, PLOD1, RFT1, DKC1, ITS, KRAS, BBS9, IL17F, IVD, GNAQ, SEMA3E, GNAI3, MSR1, ABCC8,
TACO1, XYLT1, FOXE1, TCF3, ATXN8, SF3B4, MKKS, COQ2, ALG9, COL6A3, MGME1, PABPN1, APOA1, ABCB4, KRT6A, B3GLCT, RBCK1, SETBP1, PIEZO1, IL2RA, NDUFS8, GFI1B, ARHGAP31, CEP83, GAA,
OTC, ACAT1, IL17RA, SPG7, BRIP1, NAGA, DACT1, HLCS, CHMP2B, NBEAL2, DCHS1, INPPL1, ALPL, SCN11A, MRPS16, AKR1D1, SPINT2, VDR, STX3, BOLA3, CA12, ORC4, PTEN, MITF, JAG1,
B3GAT3, PHKB, NDUFS4, TRMU, KAT6B, MPL, SMARCA4, FERMT3, WASHC5, SPINK1, SCARB2, GJB2, NDUFS7, UBE3B, PHKA2, GMPPB, PPARG, CTNS, POMT1, SLC9A6, F5, RNASEH2C, TNXB, SAMHD1, RAG1,
ITGB2, HOXD13, CRH, MEN1, XIAP, CA2, POLR1C, NAA10, FASTKD2, HSD17B4, PDGFRA, ARID1A, BLM, PSMB8, FGB, CASP10, GNMT, TCN2, SCN9A, ABCA1, NPHS1, RAB3GAP2, LETM1, CHRM3, ERCC2,
BRCA1, TTC21B, IL2RG, BBS4, UROS, RARB, COL1A1, SLC26A2, LIAS, CLDN19, HSD3B7, ZNF423, POLD1, DPAGT1, RAD21, BAG3, MEGF10, UFD1, FANCM, FOXG1, SLC6A8, INPP5E, GLB1, ATP7A, ROR2,
ACADVL, HADHA, CD3D, RIT1, ATP6V0A2, TSHB, CD27, FTO, IL7R, PIGN, RIN2, MLH3, SMAD3, HNF1B, PLEC, CFTR, CDAN1, JAK2, FGFR3, UTP4, TECPR2, DBT, GALC, CALR, AP3B1,
CARD9, GMPPA, ALG8, LMNB2, OXCT1, KRT16, RPGRIP1, PEX26, MKS1, SLC52A3, GRIP1, EDNRB, JAM3, CDKN2D, BUB3, ALDH18A1, A2ML1, SEC63, IFT80, COA5, LIG4, TYROBP, MBTPS2, SCNN1B, ATXN1,
RIPK4, NOTCH2, NDUFV2, GK, PEPD, GJB1, TMEM237, PKP1, CLCF1, FOXRED1, ABCA12, POU6F2, GJC2, AGGF1, GTF2I, HK1, IGF2R, CHL1, LYZ, HRAS, MPV17, GATA4, SMAD4, NDUFA9, WNK1,
MRPS22, NUP62, MCC, ARX, FANCD2, SLC34A3, MOCS2, HLA-DRB1, EPM2A, KCNJ11, LZTFL1, CIDEC, NPHP4, FANCC, RFXAP, ECE1, CAVIN1, UNC13D, PRKCSH, CRLF1, MRPL3, IFT122, SLCO2A1, SEC23A, MMUT,
NEK1, CLCN7, COX4I2, GNE, MT-TF, COX14, NSD2, NDUFAF6, ALG1, COX15, SLCO1B3, POU1F1, PEX12, SCN2A, ELP1, SLC10A2, FOXP3, MMAB, PMS2, HSPG2, DPYS, WT1, TLR4, DIS3L2, DNAJB6,
HLA-DPB1, ATP7B, TTN, B4GALT7, FANCA, TSC1, PDGFB, FBN2, PAX4, CBLIF, TG, UBA1, DES, GJA1, GUCY1A1, CDKL5, G6PC1, CYP24A1, PUF60, BLVRA, NALCN, DPM1, INSR, TTR, BUB1B,
VPS33B, UMPS, NKX2-5, DCLRE1C, ENG, ZAP70, CCN2, NDUFB9, TSC2, INS, SOD1, TBP, ERLIN2, TP63, AKT2, TBCE, CDKN2A, GUCY2C, ALAD, KANSL1, HPD, RB1, ZIC3, CCDC22, UPB1,
ORC6, CHRNE, ACTG2, BSCL2, ERCC6, MT-CO2, ASXL1, COG8, DGAT1, PNP, SMARCB1, IDUA, RAI1, FGG, CEP290, PKD1, PEX6, KLLN, AGPAT2, CASR, MT-TQ, AGA, CHRNA1, CHMP1A, ELANE,
BCL2, G6PC3, CHRND, CBS, DUOXA2, SLC20A2, NDUFAF2, FLNB, RHAG, ETFB, RBPJ, TSPYL1, DOCK6, DLL3, SERPING1, SH2B1, GALT, ERCC8, KMT2D, NEK8, MPC1, THRB, NDUFA1, LYRM4, RPGRIP1L,
PCK2, CYP27A1, AAAS, SPINK5, MBD5, APC, NAGS, RAB27A, SERPINH1, CHUK, HIRA, GDF1, CDK4, CYP19A1, LEMD3, HDAC4, PPP1R3A, LAMC2, TCTN2, AP1S2, MLH1, TERC, STAT3, GTF2IRD1, BMPER,
GNA11, SYT14, DST, SLC29A3, POLG, TEK, HLA-B, EFEMP2, ITGA2B, USB1, GPC3, AXIN1, MSH6, PROKR2, LPL, GPI, OPTN, RAPSN, PRPS1, MED12, C4A, ALG13, BBS10, WDR19, POLG2,
STXBP2, MCCC1, OCA2, SALL1, SLCO5A1, NFKBIA, CRBN, TREH, IGHM, TNFRSF13B, FBP1, PDGFRB, EXOSC3, IRF1, ZBTB24, SDHD, RAD51C, PYCR1, CYFIP1, SAR1B, TMCO1, FLCN, BBS7, KCNQ2, ABCC2,
FGF20, CYP27B1, RMND1, SLC30A10, PRKCD, PLIN1, APOC2, CR2, MT-TH, TCTN1, MATR3, SLC6A19, HMGCL, PAX6, SGSH, KLF1, COG6, SP110, GBA1, CEP164, MOGS, H19, AMHR2, STS, SOX10,
MRPL44, CISD2, WNT7A, AFG3L2, SERPINA1, FAS, SCN10A, CLDN1, FOXF1, NEU1, SH3BP2, CLMP, PEX11B, NDUFA10, ACADM, COX20, TARDBP, JAK3, LHX1, REG1A, RPS6KA3, CDKN1B, BDNF, ADA, UROD,
PANK2, HBG1, TRH, YWHAE, KIFBP, IGF2, PROP1, MYD88, CHAT, LRP5, NDUFA11, AP1S1, DCC, ABCD4, ANKRD11, NIPBL, SUFU, PTCH2, MAPK1, IL10, GP9, ZFPM2, PKLR, VWF, PRNP,
MECP2, DDOST, PLOD3, DDX59, PRKCG, TCIRG1, NLRP12, NOD2, MVK, STT3A, IDS, FUZ, COL2A1, UBR1, MT-TS1, CARD11, PALB2, NDUFS2, PDGFRL, NCF2, NOP10, FAM111A, GTF2H5, LMNA, MT-TE,
GLI3, FH, NEXMIF, LCT, FOS, HBG2, VPS45, ABCB1, ADNP, FGFR1, ERBB2, HAMP, TUBB4A, MYO5B, MAN2B1, GPC6, WIPF1, SLC19A3, ABCC9, ATP6V0A4, TSHR, HADHB, RNU4ATAC, HBA2, HMOX1,
TBL2, SUCLA2, NPC1, IL21, TMEM70, TFR2, SLCO1B1, HGSNAT, B9D1, TP53, MTM1, TMEM138, MT-CO1, B3GALT6, MCM6, SI, KRIT1, MAP2K2, ACVRL1, TRAF3IP2, LRIG2, SLC16A1, MYH3, SLC11A2, MYCN,
STRA6, TTC7A, HNF1A, PEX13, FGFR2, BIN1, PMS1, CPT2, CNTN4, SLC22A5, GSN, MASP1, ADA2, GUSB, GALK1, OCRL, ATRX, ESCO2, RAD54B, PIK3CD, SLC12A3, EHMT1, DNMT3A, SDHA, EYA1,
NOTCH1, MED17, IL23R, KCNAB2, KIF7, CTNND2, ADAMTS2, POR, TRIM32, SULF1, NGLY1, SLC25A1, WFS1, MPZ, TWNK, DCTN4, PTPRJ, CDC73, TUFM, PCNA, COL11A1, STAT1, SH3PXD2B, CDH1, MTR,
GPIHBP1, MT-TW, NBN, GP1BB, GALNS, MEFV, SERAC1, TRIP11, PAFAH1B1, COL18A1, SETX, TGFBR2, MMP1, SLC4A1, DUOX2, ALS2, NDUFA12, WDR35, ICOS, NFU1, PNPO, NPHP1, SLC37A4, SCNN1G, PCK1,
FERMT1, ACVR2B, ANTXR1, ACTA1, HPGD, EARS2, ARID1B, AMT, SLC6A3, ANKS6, EPCAM, IGHV4-34, KRT14, STX1A, AUH, IRF5, DDIT3, GDNF, JUP, CPT1A, TSFM, BRAF, MDM2, GNS, ASL,
CPS1, SCN4A, VPS13B, CLDN16, FTL, BCL6, AK2, SHH, DNAJC19, MMAA, MALT1, THRA, PTPN22, DNM1L, UGT1A1, FREM1, CYP11B2, SMC1A, COX7B, CTHRC1, THPO, ASCL1, PSEN1, ZC4H2, PAH,
LFNG, MAPT, ALAS2, PFKM, KCNQ1OT1, BCKDHB, KCNK9, DNMT3B, LTBP4, INVS, F9, NCF1, TBX3, CHD7, AIRE, HPSE2, IGLL1, MCM4, MT-ND4, HADH, CFC1, GALE, FMR1, COL5A1, LRP2,
COL5A2, HPS1, MT-TL1, LRRC8A, TCOF1, CDIN1, OCLN, PRDM5, TARS2, SH2D1A, COL3A1, CD19, MCEE, SLC26A3, TRPV4, PNLIP, BMP1, ELOVL4, NDUFA2, NDUFS3, SLC6A5, MMACHC, GDF2, PLA2G6, AKT1,
PTF1A, ZFYVE26, TMEM165, GCSH, SLC2A10, SCO2, SNAP29, SPTB, CTSK, KRT5, SLC7A7, IL1RN, EIF4A3, WRN, BIRC3, FARS2, MS4A1, SBDS, GNPTG, SMC3, PTPN12, IL21R, NSDHL, STAT4, LCAT,
SLC25A20, PRRX1, GFM1, LPIN2, SDCCAG8, CLEC7A, CD79A, BTK, SEMA5A, LAMB3, HPRT1, GJB6, IKBKB, DPM3, ASNS, LMNB1, MLYCD, GLDC, NPHP3, RHBDF2, SC5D, FREM2, ERCC4, CFM1, PORCN,
ALDOB, RBM8A, BRCA2, KRT6B, KCNA1, ABCD3, PIK3CA, LHX3, HYLS1, BCS1L, APOE, FOXP1, PAX8, C5, SATB2, SDHC, PTCH1, NME1, IKBKG, ATM, RAG2, CYP7B1, PDP1, PRKRA, VHL,
SMARCE1, KCND3, RYR1, FADD, CLIP2, BTD, BCL11A, CTSA, FKRP, OFD1, CEP41, POLR1D, TINF2, BBS12, PNPLA2, FAN1, CAV1, ATXN3, CSF3R, PRF1, CHRNB1, CRKL, ATP1A3, TGFB1, EPHX1,
HCCS, VAPB, MT-ND5, ITGB4, FUCA1, COG4, GNAS, ATPAF2, GLIS3, HMGA2, AGL, ATXN8OS, ZNF592, ATP8B1, IFT172, PTPN3, TNF, EDNRA, STEAP3, RET, RARS2, IFNGR1, ORC1, KLF6, ACAD9,
CDKN1C, CUL4B, DSP, PHOX2B, CASP8, ABHD5, CD96, SOX3, ARL13B, PEX2, CTCF, AHI1, GBE1, ACADS, MSH2, NDUFV1, CC2D2A, SLC30A2, LRRFIP2, IDH1, PEX5, NR3C2, ALDOA, SFTPA2, ST3GAL5,
SMARCAL1, COMT, MAP2K1, SKIC3, RNASEH2A, FLNA, TPO, ADAMTSL2, PC, STAC3, LAMA3, HESX1, PHYH, AP2S1, AQP2, SELENON, RFX6, NCF4, LRBA, PSAT1, PAX3, MT-ND6, IFT140, PTPN11, PRSS1,
KIT, FANCL, SLC5A5, PSAP, MPST, GATA1, ANTXR2, CIITA, CPLANE1, KMT2A, APP, FRAS1, PCCB, KRT18, BAZ1B, IL6, WDPCP, PTPRC, KIAA0319L, PET100, IQCB1, PSTPIP1, SLC5A1, DDC, ATXN7,
TFAP2A, BHLHA9, FAT4, PGM1, ATP10A, VRK1, DMPK, AR, ACTB, SNAI2, GPC4, PEX10, CEL, MNX1, NF1, BAX, AXIN2, IRGM, MIF, PIGO, PHKG2, LIFR, GREM1, MUTYH, VIPAS39,
RAB23, CDT1, NFKB2, PYGL, CTSC, SOX11, ELN, FASLG, NSUN2, CLCN1, ABCD1, DYNC2I1, MYH9, IFIH1, RTEL1, TMEM231, KCNJ8, ATXN10, ARSB, FANCF, HFE, NRAS, VPS13A, FIG4, NDUFAF5,
CHEK2, LYST, ABCB11, NDUFS6, TYMP, BBS5, PEX14, SUMF1, PLP1, CD79B, ACP2, EPOR, NKX2-1, PEX16, IFT27, QDPR, TALDO1, MC1R, MUSK, CD40LG, BBIP1, PRRT2, BMPR1A, COL1A2, IGHMBP2,
RMRP, POMC, IL10RB, RAF1, ALG11, ARSA, MAGEL2, ADK, SLC35A2, PEX19, NDN, ETHE1, GP1BA, DHCR24, CEP57, NELFA, DPM2, DYNC2I2, FAH, ARVCF, ARG1, SCNN1A, SOX18, BCOR, SLC2A2,
IL12RB2, GATA6, COL11A2, EP300, NHLRC1, GATA2, DHODH, NOTCH3, D2HGDH, MCOLN1, SHANK3, MT-CO3, SLC25A15, GABRD, PLCG2, EFTUD2, SNX10, HDAC8, NAGLU, WAS, FLII, LIPA, L1CAM, REEP1, NUBPL,
TRIM37, MYH8, PRTN3, NODAL, GDF6, ALDH7A1, CYBB, TJP2, COX6B1, CCBE1, FMO3, CNTN1, COQ9, EWSR1, ITGB3, STT3B, ADAMTS13, MOCS1, EIF2AK3, PLG, TMPRSS15, SDHB, DSE, CREBBP, SMPD1,
GLRB, MTTP, MYOT, PNKD, SH2B3, NRTN, PPOX, TET2, SKIC2, SLC26A4, ARL6, SLX4, MESP2, ALMS1, KDM6A, LBR, DHFR, CHRNG, TWIST2, COL14A1, F12, TREX1, HEXB, BLNK, PCCA,
POMK, PFN1, IRX5, GNPTAB, CCND1, CCDC39, TNFSF12, CD3G, MEOX1, SARS2, MTRFR, AMH, OTX2, ITK, FBXL4, NEB, MT-ND1, AVPR2, TPM2, COL6A2, ACOX1, KCNQ3, MT-TS2, SPG21, ASCC1,
YARS2, ABCC6, G6PD, EDN3, SOS1, MID1, DLD, TPM3, SOX2, IDH2, SIX3, SKI, PIEZO2, TMEM216, HSPD1, NLRP3, ADAM17, PIGT, OPLAH, CD81, FBLN5, PTDSS1
